spermatogonium
Drosophila melanogaster, Alliance of Genome Resources curated wild-type expression

Male germline cell found in the spermatogonial cyst. It specifically expresses bag of marbles (bam), which is required for its differentiation (Witt et al., 2019).

Identifier: FBbt:00004935
Parent terms: is a male germline cell; part of spermatogonial cyst
Child terms with annotated genes: primary gonial cell (17); secondary spermatogonium (2)

Genes expressed here (117):
- CG3085 (uncharacterized protein): (adult stage, transcript expression) PMID:30774648
- Rsph3 (Radial spoke head protein 3): (adult stage, transcript expression) PMID:30774648
- lwr (lesswright): (spermatogenesis, RNA in situ) PMID:18755298
- Rsbp15 (Radial spoke binding protein 15): (adult stage, transcript expression) PMID:30774648
- Ptp61F (Protein tyrosine phosphatase 61F): (spermatogenesis, RNA in situ) PMID:22580161; (adult stage, RNA in situ) PMID:22580161
- CG17230 (uncharacterized protein): (adult stage, transcript expression) PMID:30774648
- Taf1 (TBP-associated factor 1): (adult stage, immunohistochemistry) PMID:17823958
- CG12104 (uncharacterized protein): (adult stage, in situ reporter) PMID:25464903
- CG17687 (uncharacterized protein): (adult stage, transcript expression) PMID:30774648
- Dic61B (Dynein intermediate chain at 61B): (adult stage, transcript expression) PMID:30774648
- Nop17l (Nop17 like): (adult stage, transcript expression) PMID:30774648
- Dnaaf3 (Dynein axonemal assembly factor 3): (adult stage, transcript expression) PMID:30774648
- MBD-like (Methyl-CpG binding domain protein-like): (adult stage, immunohistochemistry) PMID:12068919
- CG17266 (uncharacterized protein): (adult stage, transcript expression) PMID:30774648
- shi (shibire): (spermatogenesis, transcript expression) PMID:1478960; (adult stage, transcript expression) PMID:1478960
- Fuca (alpha-L-fucosidase): (adult stage, RNA in situ) PMID:18556148
- mmm (missing minor mitochondria): (adult stage, transcript expression) PMID:30774648
- Gas8 (Growth arrest specific protein 8): (adult stage, transcript expression) PMID:30774648
- Uba2 (Ubiquitin-like activating enzyme 2): (spermatogenesis, RNA in situ) PMID:18755298
- oaf (out at first): (adult stage, in situ reporter) PMID:7768442; (spermatogenesis, in situ reporter) PMID:7768442
- CG15373 (uncharacterized protein): (adult stage, transcript expression) PMID:30774648
- eRF3 (eukaryotic translation release factor 3): (adult stage, western) PMID:9556329
- kl-3 (male fertility factor kl3): (adult stage, RT-PCR) PMID:30774648; (adult stage, transcript expression) PMID:30774648
- Zmynd10 (Zinc finger MYND-type containing 10): (adult stage, transcript expression) PMID:30774648
- DCP1 (Decapping protein 1): (spermatogenesis, immunohistochemistry) PMID:18652574; (spermatogenesis, in situ reporter) PMID:18652574; 2 more
- Dnah3 (dynein, axonemal, heavy chain 3): (adult stage, transcript expression) PMID:30774648
- bam (bag of marbles): (adult stage, immunohistochemistry) PMID:23419515; (spermatogenesis, in situ reporter) PMID:23827710; 8 more
- BigH1 (Histone H1 variant BigH1): (adult stage, immunohistochemistry) PMID:29241545
- CG13202 (uncharacterized protein): (adult stage, transcript expression) PMID:30774648
- Fmr1 (Fragile X messenger ribonucleoprotein 1): (spermatogenesis, immunohistochemistry) PMID:25908854; (spermatogenesis, immunohistochemistry) PMID:15183715; 3 more
- AP-1gamma (Adaptor Protein complex 1, gamma subunit): (adult stage, immunohistochemistry) PMID:21599933
- CG10859 (uncharacterized protein): (adult stage, transcript expression) PMID:30774648
- achi (achintya): (adult stage, immunohistochemistry) PMID:23376537; (spermatogenesis, immunohistochemistry) PMID:23376537
- Ulp1 (Ulp1): (spermatogenesis, RNA in situ) PMID:18755298
- pcm (pacman): (adult stage, immunohistochemistry) PMID:18652574; (spermatogenesis, immunohistochemistry) PMID:18652574
- eya (eyes absent): (spermatogenesis, immunohistochemistry) PMID:23419515; (adult stage, immunohistochemistry) PMID:23419515
- Dhc62B (Dynein heavy chain at 62B): (adult stage, transcript expression) PMID:30774648
- Prosalpha3 (Proteasome alpha3 subunit): (spermatogenesis, in situ reporter) PMID:12421421
- Prosalpha6 (Proteasome alpha6 subunit): (adult stage, in situ reporter) PMID:17728345
- Rsph1 (Radial spoke head protein 1): (adult stage, transcript expression) PMID:30774648
- solo (sisters on the loose): (adult stage, in situ reporter) PMID:20142422
- E(z) (Enhancer of zeste): (adult stage, immunohistochemistry) PMID:21610025
- mei-P26 (meiotic P26): (adult stage, immunohistochemistry) PMID:25412508
- loopin-1 (loopin-1): (adult stage, protein expression) PMID:21466698; (adult stage, mass spec) PMID:21466698
- Nep4 (Neprilysin 4): (adult stage, immunohistochemistry) PMID:19880729; (adult stage, RNA in situ) PMID:19880729
- CG10839 (uncharacterized protein): (adult stage, transcript expression) PMID:30774648
- ODA-Dnal1 (Outer dynein arm dynein axonemal light chain 1): (adult stage, transcript expression) PMID:30774648
- CG13501 (uncharacterized protein): (adult stage, transcript expression) PMID:30774648
- Ccdc39 (Coiled-coil domain containing protein 39): (adult stage, transcript expression) PMID:30774648
- CG15145 (uncharacterized protein): (adult stage, transcript expression) PMID:30774648
- CG9313 (uncharacterized protein): (adult stage, transcript expression) PMID:30774648
- Dhc98D (Dynein heavy chain at 89D): (adult stage, transcript expression) PMID:30774648
- S-Lap2 (Sperm-Leucylaminopeptidase 2): (adult stage, protein expression) PMID:21466698; (adult stage, mass spec) PMID:21466698
- Sumo (Small ubiquitin like modifier): (spermatogenesis, RNA in situ) PMID:18755298
- Gga (Golgi-localized, gamma-adaptin ear containing, ARF binding protein): (adult stage, immunohistochemistry) PMID:21599933
- CG17450 (uncharacterized protein): (adult stage, transcript expression) PMID:30774648
- brat (brain tumor): (adult stage, in situ reporter) PMID:22926963; (spermatogenesis, in situ reporter) PMID:22926963
- dtr (defective transmitter release): (adult stage, transcript expression) PMID:30774648
- Rcd-1r (Rcd-1 related): (adult stage, in situ reporter) PMID:22543869; (adult stage, RT-PCR) PMID:22543869
- Tektin-C (Tektin C): (adult stage, transcript expression) PMID:30774648
- Dnaaf5 (Dynein axonemal assembly factor 5): (adult stage, transcript expression) PMID:30774648
- Dnali1 (Dynein axonemal light intermediate chain 1): (adult stage, transcript expression) PMID:30774648
- S-Lap3 (Sperm-Leucylaminopeptidase 3): (adult stage, protein expression) PMID:21466698; (adult stage, mass spec) PMID:21466698
- Smn (survival motor neuron): (adult stage, immunohistochemistry) PMID:21490958
- Tektin-A (Tektin A): (adult stage, transcript expression) PMID:30774648
- CG8272 (uncharacterized protein): (adult stage, transcript expression) PMID:30774648
- Rsph9 (Radial spoke head protein 9): (adult stage, transcript expression) PMID:30774648
- l(2)41Ab (lethal (2) 41Ab): (adult stage, transcript expression) PMID:30774648
- CG15143 (uncharacterized protein): (adult stage, transcript expression) PMID:30774648
- lobo (lost boys): (adult stage, transcript expression) PMID:30774648
- Phf7 (PHD finger protein 7): (spermatogenesis, in situ reporter) PMID:22595675; (adult stage, in situ reporter) PMID:22595675
- Aos1 (Activator of SUMO 1): (spermatogenesis, RNA in situ) PMID:18755298
- nanos (nanos): (adult stage, in situ reporter) PMID:22645327; (spermatogenesis, in situ reporter) PMID:22645327
- S-Lap8 (Sperm-Leucylaminopeptidase 8): (adult stage, mass spec) PMID:21466698; (adult stage, protein expression) PMID:21466698
- Tbp (TATA binding protein): (spermatogenesis, immunohistochemistry) PMID:17015475
- N (Notch): (spermatogenesis, immunohistochemistry) PMID:23827710; (adult stage, immunohistochemistry) PMID:23827710
- TbCMF46 (TbCMF46): (adult stage, transcript expression) PMID:30774648
- zpg (zero population growth): (third instar larval stage, immunohistochemistry) PMID:11973283; (adult stage, RNA in situ) PMID:11973283
- stil (stand still): (adult stage, immunohistochemistry) PMID:10101125; (third instar larval stage, immunohistochemistry) PMID:10101125
- S-Lap4 (Sperm-Leucylaminopeptidase 4): (adult stage, mass spec) PMID:21466698; (adult stage, protein expression) PMID:21466698
- tilB (touch insensitive larva B): (adult stage, transcript expression) PMID:30774648
- CG10958 (uncharacterized protein): (adult stage, transcript expression) PMID:30774648
- CG30268 (uncharacterized protein): (adult stage, transcript expression) PMID:30774648
- tut (tumorous testis): (adult stage, in situ reporter) PMID:25412508
- CG13917 (uncharacterized protein): (adult stage, in situ reporter) PMID:22926963; (spermatogenesis, in situ reporter) PMID:22926963
- Dhc36C (Dynein heavy chain at 36C): (adult stage, transcript expression) PMID:30774648
- wam (wampa): (adult stage, transcript expression) PMID:30774648
- aub (aubergine): (adult stage, immunohistochemistry) PMID:20980675; (adult stage, immunohistochemistry) PMID:17872506; 1 more
- gudu (gudu): (adult stage, transcript expression) PMID:30774648
- Spag1 (Spag1 axonemal dynein assembly factor): (adult stage, transcript expression) PMID:30774648
- Dhc16F (Dynein heavy chain at 16F): (adult stage, transcript expression) PMID:30774648
- ms(2)29F: (adult stage, in situ reporter) PMID:22543869
- gskt (gasket): (adult stage, immunohistochemistry) PMID:17179138; (spermatogenesis, immunohistochemistry) PMID:17179138
- kl-5 (male fertility factor kl5): (adult stage, transcript expression) PMID:30774648
- CG30275 (uncharacterized protein): (adult stage, transcript expression) PMID:30774648
- eIF4G1 (eukaryotic translation initiation factor 4G1): (spermatogenesis, immunohistochemistry) PMID:25849588; (adult stage, immunohistochemistry) PMID:25849588
- CG10750 (uncharacterized protein): (adult stage, transcript expression) PMID:30774648
- me31B (maternal expression at 31B): (adult stage, immunohistochemistry) PMID:18652574; (spermatogenesis, immunohistochemistry) PMID:18652574
- CG13168 (uncharacterized protein): (adult stage, transcript expression) PMID:30774648
- Dnaaf6 (Dynein axonemal assembly factor 6): (adult stage, transcript expression) PMID:30774648
- S-Lap1 (Sperm-Leucylaminopeptidase 1): (adult stage, protein expression) PMID:21466698; (adult stage, mass spec) PMID:21466698
- CG15144 (uncharacterized protein): (adult stage, transcript expression) PMID:30774648
- CG18675 (uncharacterized protein): (adult stage, transcript expression) PMID:30774648
- CG17564 (uncharacterized protein): (adult stage, transcript expression) PMID:30774648
- eIF4E1 (eukaryotic translation initiation factor 4E1): (spermatogenesis, immunohistochemistry) PMID:25849588; (adult stage, immunohistochemistry) PMID:25849588
- AGO3 (Argonaute 3): (adult stage, immunohistochemistry) PMID:20980675
- S-Lap7 (Sperm-Leucylaminopeptidase 7): (adult stage, protein expression) PMID:21466698; (adult stage, mass spec) PMID:21466698
- uri (unconventional prefoldin RPB5 interactor): (adult stage, RNA in situ) PMID:18412953
- Rsph4a (Radial spoke head protein 4a): (adult stage, transcript expression) PMID:30774648
- Wdr92 (WD repeat domain 92): (adult stage, transcript expression) PMID:30774648
- CG1571 (uncharacterized protein): (adult stage, transcript expression) PMID:30774648
- Cyp40 (Cyclophilin 40): (adult stage, transcript expression) PMID:30774648
- cnn (centrosomin): (adult stage, western) PMID:9548723
- Dnaaf4 (Dynein axonemal assembly factor 4): (adult stage, transcript expression) PMID:30774648
- lola (longitudinals lacking): (spermatogenesis, immunohistochemistry) PMID:23159836; (adult stage, immunohistochemistry) PMID:23159836
- S-Lap5 (Sperm-Leucylaminopeptidase 5): (adult stage, protein expression) PMID:21466698; (adult stage, mass spec) PMID:21466698
- CG15547 (uncharacterized protein): (adult stage, transcript expression) PMID:30774648

Further genes annotated to more specific terms (11):
- tj (traffic jam)
- Pc (Polycomb)
- dlg1 (discs large 1)
- how (held out wings)
- zfh1 (Zn finger homeodomain 1)
- Dad (Daughters against dpp)
- Hsp60C (Heat shock protein 60C)
- apt (apontic)
- Rab11 (Rab11)
- neb (nebbish)
- Marf (Mitochondrial assembly regulatory factor)
